# PMC4838338-supp Gkv1353 nar-01779-x-2015-File003.xlsx-45890-Beads Pull Down For MS-pr-Gene Symbol 1

Organism: Homo sapiens
Source: Enrichr library Rummagene signatures
Set type: gene sets mined from supplementary tables of open-access papers
Resource: https://rummagene.com/

Labelled down (1185):
AAR2, AARS1, ACACA, ACACB, ACLY, ACSL3, ACTA2, ACTB, ACTBL2, ACTN4, ACTR1A, ADAR, ADARB1, AFG3L2, AGK, AGO1, AGO2, AGO3, AHNAK, AHSA1, AIFM1, AIMP2, AKAP1, AKAP8, AKAP8L,
ALDH4A1, ALDOA, ALDOC, ALKBH5, ALYREF, ANGEL2, ANKHD1, ANKHD1-EIF4EBP3, ANKRD17, ANLN, ANXA2, ANXA2P2, AP1B1, AP2A1, AP2A2, AP2B1, AP2M1, APIP, APMAP, APRT, AQR, ARCN1, ARF1, ARF4, ARF6,
ARHGAP1, ARHGEF2, ARHGEF4, ARL1, ARL6IP4, ARL6IP5, ARMC10, ARPC2, ASCC1, ASCC2, ASF1B, ASS1, ATAD3A, ATAD3B, ATAD3C, ATIC, ATL2, ATL3, ATP1A1, ATP1B3, ATP2A1, ATP2A2, ATP2B1, ATP5F1A, ATP5F1B,
ATP5F1C, ATP5MF, ATP5MG, ATP5MGL, ATXN2, ATXN2L, AURKA, AURKB, AVEN, B3GALT6, BAG3, BAG6, BANF1, BCAS2, BCCIP, BLM, BOP1, BRIP1, BUB3, C1QBP, CAD, CALR, CAMK2A, CAMK2G, CAMSAP3,
CAND1, CANX, CAPRIN1, CAPZA1, CAPZB, CARM1, CASC3, CAT, CBX4, CC2D1A, CCAR1, CCAR2, CCDC22, CCDC47, CCDC9, CCNK, CCT2, CCT3, CCT4, CCT5, CCT6A, CCT7, CCT8, CD276, CD2AP,
CDC37, CDC42, CDC5L, CDC73, CDCA8, CDK11A, CDK11B, CDK12, CDK5RAP3, CDK9, CDKN2AIP, CELF1, CEP55, CERS2, CFL1, CHERP, CHTF8, CIRBP, CIT, CKAP4, CKMT1A, CKMT1B, CLIC1, CLTC, CNOT12,
CNP, COA3, COL18A1, COMT, COPA, COPG1, CORO1B, COX5A, COX6C, CPNE2, CPSF1, CPSF2, CPSF3, CPSF6, CPSF7, CPT1A, CPT2, CRNKL1, CSDE1, CSE1L, CSNK1A1, CSNK1D, CSNK2A1, CSNK2A3, CSNK2B,
CSRP1, CSTF3, CTNNA1, CTNND2, CTTN, CUL1, CUL3, CUX1, CWF19L1, CYB5R3, DAP3, DARS1, DAZAP1, DBN1, DBR1, DCAF7, DCP1A, DCP1B, DCP2, DCPH1, DDB1, DDOST, DDX1, DDX17, DDX20,
DDX21, DDX28, DDX3X, DDX41, DDX46, DDX5, DDX6, DECR2, DERL1, DERPC, DGCR8, DHCR7, DHX15, DHX29, DHX30, DHX35, DHX36, DHX37, DHX40, DHX57, DHX9, DICER1, DIDO1, DIMT1, DLD,
DLG5, DLST, DNAJA1, DNAJA2, DNAJA3, DNAJB12, DNAJB14, DNAJB6, DPM1, DRG1, DSTN, DYNC1H1, E4F1, ECPAS, EDC3, EDC4, EEF1A1, EEF1A1P5, EEF1A2, EEF1D, EEF1G, EEF2, EEIG2, EFTUD2, EIF2AK2,
EIF2S1, EIF2S2, EIF2S3, EIF2S3B, EIF3A, EIF3B, EIF3C, EIF3CL, EIF3D, EIF3F, EIF3G, EIF3I, EIF3L, EIF4A1, EIF4A3, EIF4B, EIF4E, EIF4E2, EIF4ENIF1, EIF4G1, EIF4G2, EIF4G3, EIF5, EIF5A, EIF5AL1,
EIF6, ELAVL1, ELP1, ELP3, EMC2, EMD, ENO1, ENTR1, EPB41L4B, EPB41L5, EPCAM, EPPK1, EPRS1, ERGIC2, ERLIN1, ERLIN2, ESD, ESRP1, ESRP2, ESYT1, ETFA, EWSR1, EXD2, EXOC4, EXOSC2,
EXOSC9, EZR, FAAH, FAM120A, FAM120C, FAM91A1, FASN, FBL, FBP1, FBXO11, FEN1, FIP1L1, FKBP11, FKBP4, FKBP8, FLNA, FLNB, FLOT1, FMR1, FOXRED1, FTSJ3, FUBP1, FUBP3, FUS, FXR1,
FXR2, G3BP1, G3BP2, G6PD, GADD45GIP1, GALNT3, GAPDH, GAPDHS, GART, GATA3, GCN1, GDI1, GDI2, GEMIN2, GEMIN4, GEMIN5, GEMIN8, GET3, GIGYF2, GLG1, GNAI1, GNAI3, GNAS, GNB1, GNL3,
GNL3L, GOLGA2, GON4L, GPATCH1, GPATCH8, GPD2, GPHRA, GPHRB, GPI, GRSF1, GRWD1, GSK3B, GTF2I, GTF3C1, GTF3C2, GTF3C3, GTF3C4, GTF3C5, GTF3C6, GTPBP4, H1-1, H2AC4, H2AC8, H2BC1, HACD3,
HACL2, HADHA, HADHB, HBA1, HBA2, HDAC1, HDLBP, HEATR6, HELZ, HLTF, HM13, HNRNPA0, HNRNPA1, HNRNPA1L2, HNRNPA1L3, HNRNPA2B1, HNRNPA3, HNRNPAB, HNRNPC, HNRNPCL1, HNRNPCL2, HNRNPCL4, HNRNPD, HNRNPDL, HNRNPF,
HNRNPH1, HNRNPH2, HNRNPH3, HNRNPK, HNRNPL, HNRNPLL, HNRNPM, HNRNPR, HNRNPU, HNRNPUL1, HNRNPUL2, HOOK2, HRAS, HSD17B4, HSP90AA1, HSP90AA4P, HSP90AB1, HSP90AB3P, HSP90B1, HSP90B2P, HSPA1A, HSPA1L, HSPA2, HSPA5, HSPA8,
HSPA9, HSPB1, HSPD1, HSPE1, HSPH1, HUWE1, IARS1, IBTK, IDH2, IGF2BP1, IGF2BP2, IGF2BP3, IGSF3, ILF2, ILF3, IMMT, IMP3, IMPDH2, INTS3, IPO5, IPO7, IQGAP1, IQGAP3, ISG20L2, ISOC1,
ISY1, ISY1-RAB43, ITGAV, ITGB1, ITGB5, KARS1, KDM1A, KHDRBS1, KHSRP, KIF14, KIF20A, KIF23, KIF2A, KIF2C, KIF4A, KIF4B, KIFC1, KLHL12, KPNA2, KPNA3, KPNA4, KPNB1, KTN1, L2HGDH, LAMB1,
LAP3, LARP1, LARP1B, LARP4, LARP4B, LEMD2, LENG8, LENG9, LIG3, LMAN2, LMNA, LMNB1, LONP1, LRPPRC, LRRC59, LSG1, LSM12, LSM14A, LSM14B, LSM2, LSM3, LTBP1, LUC7L2, MAGOHB, MAGT1,
MAN1A2, MAP4, MAP7, MAP7D1, MARF1, MARK1, MARK2, MARK3, MAT2A, MATR3, MAVS, MBD4, MBNL1, MBOAT7, MCCC1, MCCC2, MCM7, MDH2, MEPCE, MEST, METTL16, MEX3A, MFAP1, MGST1, MGST2,
MICU2, MIDEAS, MLEC, MOGS, MORF4L2, MOV10, MPHOSPH10, MPLKIP, MRM1, MRPL1, MRPL11, MRPL2, MRPL22, MRPL23, MRPL24, MRPL28, MRPL39, MRPL4, MRPL40, MRPL9, MRPS10, MRPS18B, MRPS22, MRPS23, MRPS27,
MRPS30, MRPS31, MRPS7, MRPS9, MSH2, MSH6, MSI1, MSI2, MT-CO2, MTCH2, MTCL2, MTDH, MTHFD1, MTPAP, MTREX, MVB12A, MYBBP1A, MYH11, MYH9, MYL6B, MYO1A, MYO1C, MYO5C, MYOF, NACA,
NAP1L1, NAT10, NCAPG2, NCBP1, NCOA3, NDUFA9, NDUFB3, NDUFS1, NDUFS3, NDUFV2, NELFA, NELFCD, NF1, NFIC, NHERF1, NHP2, NIFK, NKRF, NME1, NOA1, NOB1, NONO, NOP16, NOP53, NPEPPS,
NPM1, NRAS, NSF, NSUN2, NSUN5, NSUN5P2, NUCLEOLIN, NUDT21, NUFIP1, NUFIP2, NUMA1, NUMB, NUP153, NUP210, NUP42, NUP50, NUP93, NUSAP1, NXF1, OGDH, OR5I1, OTUD4, OTUD5, P4HB, PA2G4,
PABPC1, PABPC3, PABPC4, PABPC4L, PABPN1, PAK4, PAM16, PARP1, PATL1, PATZ1, PAWR, PC, PCBP1, PCBP2, PCCA, PCCB, PCMT1, PCNA, PCYT1A, PDCD6IP, PDIA3, PDIA6, PFN1, PGAM1, PGAM4,
PGAM5, PGK1, PHAX, PHB1, PHB2, PHC3, PHF5A, PHGDH, PIGK, PIGU, PIK3C2A, PIP5K1A, PKM, PKP2, PKP3, PKP4, PLCD3, PLCH1, PLEC, PLEKHA7, PLK1, PLRG1, PMPCB, PNO1, PNPLA6,
POLR1C, POLR2A, POLR2B, POLR2C, POLR2E, POLR2H, POLR2I, POLR3A, POLR3B, POLR3C, POLR3D, POLR3E, POLR3F, POLR3H, POLRMT, POP1, POP7, POR, POT1, PPIA, PPIB, PPIE, PPP1CA, PPP1R10, PPP1R12A,
PPP2R1A, PRC1, PRDX1, PRDX2, PREB, PRKDC, PRKRA, PRMT1, PRMT5, PRP4K, PRPF19, PRPF3, PRPF31, PRPF4, PRPF8, PRRC2A, PRRC2B, PRRC2C, PRSS1, PRSS2, PRSS3, PRSS3P2, PRXL2A, PSMA2, PSMA3,
PSMA5, PSMA8, PSMB1, PSMB3, PSMB6, PSMC2, PSMC3, PSMC4, PSMC6, PSMD1, PSMD11, PSMD12, PSMD14, PSMD2, PSMD3, PSPC1, PTBP1, PTBP2, PTBP3, PTCD1, PTCD3, PTDSS1, PTPMT1, PTPRF, PTRH2,
PUF60, PUM1, PUM2, PURA, PURB, PUS7, PWP2, R3HDM1, RAB10, RAB11A, RAB14, RAB18, RAB1A, RAB1B, RAB1C, RAB21, RAB2A, RAB33B, RAB35, RAB3A, RAB3D, RAB5A, RAB5B, RAB5C, RAB6A,
RAB6C, RAB6D, RAB7A, RAB8A, RAB8B, RACGAP1, RACK1, RAD23B, RALA, RALY, RAN, RAP1A, RAP1B, RAP1BL, RAP2A, RAP2C, RARS1, RAVER1, RBBP4, RBM10, RBM14, RBM14-RBM4, RBM17, RBM27, RBM3,
RBM33, RBM39, RBM4, RBM45, RBM47, RBM4B, RBM5, RBMS1, RBMX, RC3H1, RCC2, RCN2, RCOR1, RECQL4, REPIN1, RFC1, RFC2, RFC4, RFC5, RHOA, RING1, RIOK2, RNH1, RNMT, RNPS1,
RO60, RORC, RPA1, RPL10A, RPL10L, RPL11, RPL12, RPL13, RPL14, RPL15, RPL17, RPL18, RPL18A, RPL19, RPL22, RPL23, RPL23A, RPL24, RPL26, RPL26L1, RPL27, RPL27A, RPL28, RPL29, RPL3,
RPL30, RPL31, RPL35A, RPL36A, RPL36AL, RPL37A, RPL37AP8, RPL38, RPL5, RPL6, RPL7, RPL7A, RPL8, RPL9, RPLP0, RPLP0P6, RPLP1, RPN1, RPN2, RPP25, RPP25L, RPP30, RPS10, RPS11, RPS12,
RPS13, RPS14, RPS15, RPS15A, RPS16, RPS17, RPS18, RPS19, RPS2, RPS20, RPS23, RPS24, RPS25, RPS26, RPS26P11, RPS27L, RPS29, RPS3, RPS3A, RPS4X, RPS5, RPS6, RPS7, RPS8, RPS9,
RPSA, RPSA2, RRP1, RRP12, RRP15, RTCB, RTRAF, RUVBL1, RUVBL2, SACK1B, SACK1H, SAFB, SAMD4B, SAP18, SAP30BP, SAR1A, SART1, SART3, SCAF8, SCAMP3, SCARB1, SCD, SCRIB, SDHA, SEC11A,
SEC16A, SEC22B, SEC61A1, SECISBP2L, SEMA3C, SERBP1, SETX, SF1, SF3A1, SF3A2, SF3A3, SF3B1, SF3B2, SF3B3, SF3B4, SF3B6, SFPQ, SFXN1, SFXN3, SGPL1, SHCBP1, SIN3A, SKP1, SLC1A5, SLC25A1,
SLC25A10, SLC25A11, SLC25A13, SLC25A3, SLC25A4, SLC25A5, SLC2A1, SLC3A2, SLC5A6, SLC7A5, SLIRP, SMC2, SMC4, SMCO2, SMG7, SMN1, SMN2, SMU1, SND1, SNRNP200, SNRNP35, SNRNP70, SNRPA, SNRPA1, SNRPB,
SNRPB2, SNRPC, SNRPD1, SNRPD2, SNRPD3, SNRPE, SNRPF, SNW1, SP1, SPATS1, SPATS2, SPCS2, SPCS3, SPICE1, SPOUT1, SPR, SPTAN1, SPTLC1, SQSTM1, SRBD1, SRP72, SRPK2, SRPRB, SRRM1, SRRM2,
SRRT, SRSF1, SRSF11, SRSF3, SRSF9, SSB, SSBP1, SSR1, SSR4, SSRP1, STAU1, STAU2, STEEP1, STK3, STOML2, STRAP, STRBP, STT3A, STT3B, SUB1, SUGP1, SUGP2, SUPT16H, SYMPK, SYNCRIP,
SYNGR2, SYPL1, TAF15, TAGLN2, TAOK2, TARBP2, TARDBP, TBC1D30, TBL2, TBR1, TCP1, TDRD3, TECR, TEFM, TFAM, TFG, TFRC, THAP11, THRAP3, TIA1, TIAL1, TIMM23, TIMM23B, TIMM44, TIMM50,
TJP1, TKT, TLN1, TM9SF4, TMA16, TMCO1, TMED10, TMED9, TMEM109, TMEM126A, TMEM33, TMEM43, TMPO, TMTC3, TMX1, TNRC6A, TOMM20, TOMM40, TOP1, TOP2A, TOP3B, TOR1AIP1, TOX4, TPI1, TRA2B,
TRAF4, TRAP1, TRIM23, TRIM25, TRIM26, TRIM28, TRIM56, TRMT112, TRMT6, TRMT61A, TRPM4, TSGA10IP, TSLIG3A, TSLIG3B, TSN, TSPYL5, TUBA1A, TUBA1B, TUBAL3, TUBB, TUBB1, TUBB2A, TUBB3, TUBB4A, TUBB4B,
TUBB6, TUFM, TUSC3, TXN, U2AF1, U2AF2, U2SURP, UBA1, UBA52, UBAP2, UBAP2L, UBE2L3, UBE2L5, UBE2N, UBE2NL, UBR4, UBTF, UPF1, UPF2, UPF3B, UQCRC1, UQCRC2, USP10, USP7, UTP14A,
UTP14C, UTP15, UTP3, VAPA, VAPB, VARS1, VCP, VDAC1, VDAC2, VDAC3, VPS45, VRK2, VTN, WDR33, WDR36, WDR6, WDR82, WWP2, XAB2, XPO1, XPO5, XPOT, XRCC5, XRCC6, XRN1,
XRN2, YBX1, YBX2, YBX3, YLPM1, YME1L1, YTHDF2, YTHDF3, YWHAB, YWHAG, YWHAQ, YWHAZ, YY1AP1, ZBTB10, ZBTB21, ZC3H15, ZC3H7A, ZC3H7B, ZC3HAV1, ZCCHC3, ZCCHC8, ZFC3H1, ZFR, ZKSCAN1, ZNF207,
ZNF217, ZNF24, ZNF281, ZNF385A, ZNF407, ZNF414, ZNF574, ZNF598, ZNFX1, ZNHIT6

Study: PMC4838338
